Organism: Drosophila melanogaster
Source: FlyEnrichr library GO Biological Process 2018
Set type: genes annotated to a Gene Ontology biological process

Genes (26):
- Alg10 (ALG10 alpha-1,2-glucosyltransferase)
- Alg12 (Alg12 alpha-1,6-mannosyltransferase)
- Alg7 (Alg7 dolichyl-phosphate N-acetylglucosaminephosphotransferase)
- CG30036 (uncharacterized protein)
- CG30037 (uncharacterized protein)
- CG33303 (uncharacterized protein)
- CG33774 (uncharacterized protein)
- CG8668 (uncharacterized protein)
- CG8673 (uncharacterized protein)
- crc (cryptocephal)
- Dad1 (Defender against apoptotic cell death 1)
- FucT6 (alpha1,6-fucosyltransferase)
- GalT1 (beta1,3-galactosyltransferase 1)
- GCS1 (Glucosidase 1)
- gny (garnysstan)
- meigo (medial glomeruli)
- Mgat1 (Mannosyl (alpha-1,3-)-glycoprotein beta-1,2-N-acetylglucosaminyltransferase)
- Mgat2 (Mannosyl (alpha-1,6-)-glycoprotein beta-1,2-N-acetylglucosaminyltransferase)
- Ost48 (Oligosaccharyltransferase 48kD subunit)
- OstDelta (Oligosaccharide transferase Delta subunit)
- Ostgamma (Oligosaccharide transferase gamma subunit)
- Pmm2 (Phosphomannomutase type 2)
- sff (sugar-free frosting)
- Stt3B (Catalytic subunit 3B of the oligosaccharyltransferase complex)
- wol (wollknaeuel)
- xit (xiantuan)

Gene set: protein N-linked glycosylation (GO:0006487)
